Organism: Canis lupus familiaris
Source: Gene Ontology annotations
Aspect: biological process
Evidence codes: IEA electronic annotation

Genes annotated directly (1):
- RHCG (Rh family C glycoprotein): involved in, IEA

GO term: ammonium excretion
The elimination of ammonium ions from an excretory cell.
Identifier: GO:0140734
Parent terms: is a excretion
